# response to xenobiotic stimulus

Organism: Sus scrofa
Source: Gene Ontology annotations
Aspect: biological process
Evidence codes: IBA biological aspect of ancestor; IEA electronic annotation; ISS sequence or structural similarity

Any process that results in a change in state or activity of a cell or an organism (in terms of movement, secretion, enzyme production, gene expression, etc.) as a result of a stimulus from a xenobiotic, a compound foreign to the organism exposed to it. It may be synthesized by another organism (like ampicilin) or it can be a synthetic chemical.

Genes annotated directly (3):
- HTR2A (5-hydroxytryptamine receptor 2A): involved in, IBA; IEA
- MYC (MYC proto-oncogene, bHLH transcription factor): involved in, IEA; ISS
- RHOA (ras homolog family member A): involved in, ISS

Genes annotated directly: involved in, IEA (28):
NFKBIZ, THBS1, NFATC2, SCN11A, WNK4, AHRR, GPR52, LCK, TP53I13, PTPRM, CTNNB1, PRICKLE1, SFRP2, KCNJ11, CDK4, HTR2B, RPP21, A0A8W4FMJ7, GATA4, TENT4A, GATA6, SLC22A12, FBN1, SFRP1, ADAM17,
CCND1, AHR, FZD1

Further genes annotated to more specific terms (68):
- CYP2D6 (cytochrome P450 family 2 subfamily D member 6)
- ABHD10 (abhydrolase domain containing 10, depalmitoylase)
- LOC110261221 (cytochrome P450 2J2)
- SULT1C4 (sulfotransferase family 1C member 4)
- PPM1F (protein phosphatase, Mg2+/Mn2+ dependent 1F)
- SULT1C3 (sulfotransferase family 1C member 3)
- CYP2U1 (cytochrome P450 family 2 subfamily U member 1)
- GSTM3 (glutathione S-transferase mu 3)
- CYP1B1 (cytochrome P450 family 1 subfamily B member 1)
- GSTA1 (glutathione S-transferase alpha 1)
- CYP26A1 (cytochrome P450 family 26 subfamily A member 1)
- CYP2C297 (cytochrome P450 family 2 subfamily C member 297)
- GDF1 (growth differentiation factor 1)
- FBP1 (fructose-bisphosphatase 1)
- CYP2J34 (cytochrome P450 family 2 subfamily J member 34)
- CYP26B1 (cytochrome P450 family 26 subfamily B member 1)
- CYP46A1 (cytochrome P450 family 46 subfamily A member 1)
- CYP2J93 (cytochrome P450 family 2 subfamily J member 93)
- GAS6 (growth arrest specific 6)
- CYP2E1 (cytochrome P450 family 2 subfamily E member 1)
- GSTO1 (glutathione S-transferase omega 1)
- GPLD1 (glycosylphosphatidylinositol specific phospholipase D1)
- AOX1 (aldehyde oxidase 1)
- FMO2 (flavin containing dimethylaniline monoxygenase 2)
- A0A8W4FII9
- LOC100526118 (glutathione S-transferase A1)
- CYP2R1 (cytochrome P450 family 2 subfamily R member 1)
- CRYZ (crystallin zeta)
- CYP2B6B (cytochrome P450 family 2 subfamily B member 6B)
- NUDT15 (nudix hydrolase 15)
- CYP1A2 (cytochrome P450 family 1 subfamily A member 2)
- BPHL (biphenyl hydrolase like)
- KCNE2 (potassium voltage-gated channel subfamily E regulatory subunit 2)
- A0A5G2R7F0
- SULT1B1 (sulfotransferase family 1B member 1)
- ACER2 (alkaline ceramidase 2)
- PRKCE (protein kinase C epsilon)
- HTR1B (5-hydroxytryptamine receptor 1B)
- NKX3-1 (NK3 homeobox 1)
- CYP2C301 (cytochrome P450 family 2 subfamily C member 301)
- CYP2F1 (cytochrome P450 family 2 subfamily F member 1)
- CRHBP (corticotropin releasing hormone binding protein)
- TPMT (thiopurine S-methyltransferase)
- CYP2C33 (cytochrome P450 family 2 subfamily C member 33)
- MEF2C (myocyte enhancer factor 2C)
- UPP2 (uridine phosphorylase 2)
- LOC100623616 (arylacetamide deacetylase)
- KCNQ1 (potassium voltage-gated channel subfamily Q member 1)
- LOC100739741 (cytochrome P450 2C23-like)
- HEMK2 (HemK methyltransferase 2, ETF1 glutamine and histone H4 lysine)
- FMO5 (flavin containing dimethylaniline monoxygenase 5)
- LOC100510917 (glutathione S-transferase A4)
- PPM1E (protein phosphatase, Mg2+/Mn2+ dependent 1E)
- CYP2C42 (cytochrome P450 family 2 subfamily C member 42)
- GSTA4 (glutathione S-transferase alpha 4)
- DPYD (dihydropyrimidine dehydrogenase)
- GSTO2 (glutathione S-transferase omega 2)
- S100A12 (S100 calcium binding protein A12)
- CYP2W1 (cytochrome P450 family 2 subfamily W member 1)
- VKORC1 (vitamin K epoxide reductase complex subunit 1)
- FMO4 (flavin containing dimethylaniline monoxygenase 4)
- CD69 (CD69 molecule)
- A0A286ZQC2
- CBR1 (carbonyl reductase 1)
- KCNH2 (potassium voltage-gated channel subfamily H member 2)
- NR1I2 (nuclear receptor subfamily 1 group I member 2)
- CYP2G2 (cytochrome P450 family 2 subfamily G member 2)
- CYP2J33 (cytochrome P450 family 2 subfamily J member 33)

Identifier: GO:0009410
Parent terms: is a response to chemical
Child terms with annotated genes: cellular response to xenobiotic stimulus (73)
